Organism: Rattus norvegicus
Source: Gene Ontology annotations
Aspect: molecular function
Evidence codes: ISO sequence orthology

Genes annotated directly (2):
- Hmga1 (high mobility group AT-hook 1): enables, ISO
- Rad51ap1 (RAD51 associated protein 1): enables, ISO

Further genes annotated to more specific terms (4):
- Blm (BLM RecQ like helicase)
- Pot1 (protection of telomeres 1)
- Recql4 (RecQ like helicase 4)
- Wrn (WRN RecQ like helicase)

GO term: D-loop DNA binding
Binding to a DNA D-loop. A D-loop is a three-stranded DNA structure formed by the invasion of a single DNA strand that base pairs with one strand of duplex DNA, while the rest of the double-stranded DNA does not unwind.
Identifier: GO:0062037
Synonyms: DNA displacement loop binding
Parent terms: is a DNA secondary structure binding
Child terms with annotated genes: telomeric D-loop binding (4)
